Set: GOBP_CIRCADIAN_SLEEP_WAKE_CYCLE_NON_REM_SLEEP
Species: Mus musculus
Database: MSigDB 2026.2.Mm, GO biological process
Description: circadian sleep/wake cycle, non-REM sleep
Exact source: GO:0042748

Members (19):
Parp1, Ptger1, Adora1, Grin2b, Casp1, Ptger4, Ghrl, Alb, Ada, Btbd9, Ptger3, Ptger2, Chrnb2, Kcna2, Ghrhr, Cartpt, Il6, Ghrh, Mtnr1b
